Organism: Homo sapiens
Source: Rat Genome Database disease ontology annotations
Evidence codes: IAGP association of genotype and phenotype

Genes annotated directly (1):
- IGFBP7 (insulin like growth factor binding protein 7): IAGP from ClinVar; IAGP from OMIM; IAGP from ClinVar PMID:25741868

Disease: Retinal Arterial Macroaneurysm with Supravalvular Pulmonic Stenosis
Identifier: DOID:9000951
Synonyms: FAMILIAL RETINAL ARTERIAL MACROANEURYSM; IGFBP7-RELATED DISORDER; RAMSVPS
Parent terms: is a pulmonary valve stenosis; is a Retinal Arterial Macroaneurysm
